# DIPPA hydrochloride

Organism: Homo sapiens
Source: Probes & Drugs

Targets (12):
- RORC (RAR related orphan receptor C): biochemical pActivity 4.5
- LEF: biochemical pActivity 4.5
- RECQL (RecQ like helicase): biochemical pActivity 5.2
- CYP3A4 (cytochrome P450 family 3 subfamily A member 4): biochemical pActivity 5.9
- TP53 (tumor protein p53): biochemical pActivity 4.5
- OPRM1 (opioid receptor mu 1): biochemical pActivity 5.75
- MAPT (microtubule associated protein tau): biochemical pActivity 4.53
- MEN1 (menin 1): biochemical pActivity 4.45
- OPRK1 (opioid receptor kappa 1): biochemical pActivity 8.66
- ALDH1A1 (aldehyde dehydrogenase 1 family member A1): biochemical pActivity 4.4
- KMT2A (lysine methyltransferase 2A): biochemical pActivity 4.45
- FFP: biochemical pActivity 4.3
